Ikbkg (inhibitor of kappaB kinase gamma)
Mus musculus, RegNetwork

Targets (80):
Tsg101, Maml1, Tlr3, Bcl10, Peli1, Nfkbia, Map3k14, Ticam1, Rnf31, Tbk1, Traf5, Azi2, Cyld, Nfkb1, Irf3, Tab1, Itch, Map2k6, Usp7, Akt1, Ncoa3, Nkx3-2, Irs3, Nfe2, Ubc,
Chuk, Tlr4, Relb, Map3k7, Hspa1b, Ager, Nucleolin, Zbp1, Mavs, Nfkbib, Ripk1, Traf1, Tab3, Sharpin, Irf7, Prkcq, Btk, Tradd, Nlrx1, Birc2, Ikbke, Irs2, Malt1, Cd40, Nfkb2,
Birc3, Tnfrsf1a, Tbkbp1, Nfkbiz, Map3k8, Irs1, Tnfaip3, Irs4, Map3k3, Akt2, Map3k1, Akt3, Traf2, Ikbkg, Rbck1, Tab2, Card11, Gsk3b, Tcf3, Traf6, Pdpk1, Casp8, Atm, Ube2n, Ikbkb,
Nfkbie, Traf3, Tank, Erc1, Rela
